Gene set: omega
Species: Homo sapiens
Database: Harmonizome dataset GeneRIF Biological Term Annotations
Set type: biological term
Association: gene-biological term associations from literature-supported statements describing functions of genes
Measurement: association by literature curation

Genes (8):
CACNA1C, CYCS, GSTM1, TIAM1, GSTO2, GSTO1, GSTA1, GSTT1
